Organism: Sus scrofa
Source: Gene Ontology annotations
Aspect: biological process
Evidence codes: IEA electronic annotation

Genes annotated directly (1):
- ZNHIT1 (zinc finger HIT-type containing 1): involved in, IEA

Further genes annotated to more specific terms (1):
ZBTB1

GO term: positive regulation of lymphoid progenitor cell differentiation
Any process that activates or increases the frequency, rate or extent of lymphoid progenitor cell differentiation.
Identifier: GO:1905458
Synonyms: up regulation of lymphoid progenitor cell differentiation; up-regulation of lymphoid progenitor cell differentiation; upregulation of lymphoid progenitor cell differentiation
Parent terms: is a positive regulation of hematopoietic progenitor cell differentiation; is a regulation of lymphoid progenitor cell differentiation
Regulates: positively regulates lymphoid progenitor cell differentiation
Child terms with annotated genes: positive regulation of pro-T cell differentiation (1)
